# MENTAL RETARDATION, AUTOSOMAL DOMINANT 40

Organism: Homo sapiens
Source: DisGeNET, all sources
Class: Disease or Syndrome

Score 0.3 or more (9):
- CHAMP1 (chromosome alignment maintaining phosphoprotein 1)
- BRCA1 (BRCA1 DNA repair associated)
- POU3F3 (POU class 3 homeobox 3)
- VAMP2 (vesicle associated membrane protein 2)
- DHX34 (DExH-box helicase 34)
- HNRNPR (heterogeneous nuclear ribonucleoprotein R)
- DLL1 (delta like canonical Notch ligand 1)
- KMT2E (lysine methyltransferase 2E (inactive))
- TAOK1 (TAO kinase 1)

UMLS: C4225275
